# GO0007435 salivary gland morphogenesis

Organism: Rattus norvegicus
Source: miEAA, miRWalk GO mature

microRNAs (1):
- rno-miR-214-3p
